histone deacetylase activity
Candida dubliniensis CD36, Gene Ontology annotations

Removal of an acetyl group from a lysine residue in a histone.

Identifier: GO:0004407
Synonyms: histone deacetylase activity (NAD-independent)
Parent terms: is a protein lysine deacetylase activity; is a histone modifying activity
Child terms with annotated genes: histone deacetylase activity, NAD-dependent (1); histone H3K deacetylase activity (3); histone H4K deacetylase activity (2); histone deacetylase activity, hydrolytic mechanism (3)
Aspect: molecular function
Evidence codes: IEA electronic annotation

Genes annotated directly (3):
- HST1 (histone deacetylase): enables, IEA
- HOS2 (histone deacetylase): enables, IEA
- RPD3 (Rpd3p): enables, IEA

Further genes annotated to more specific terms (2):
- RPD31 (histone deacetylase)
- HDA1 (histone deacetylase)
